Organism: Bos taurus
Source: Gene Ontology annotations
Aspect: biological process
Evidence codes: IEA electronic annotation; ISS sequence or structural similarity

Genes annotated directly (2):
- CXADR (CXADR Ig-like cell adhesion molecule): involved in, ISS
- SCN5A (sodium voltage-gated channel alpha subunit 5): involved in, IEA

Further genes annotated to more specific terms (5):
GJA5, GJC1, SCN10A, SCN4B, TRPM4

GO term: AV node cell to bundle of His cell communication
The process that mediates interactions between an AV node cell and its surroundings that contributes to the process of the AV node cell communicating with a bundle of His cell in cardiac conduction. Encompasses interactions such as signaling or attachment between one cell and another cell, between a cell and an extracellular matrix, or between a cell and any other aspect of its environment.
Identifier: GO:0086067
Synonyms: atrioventricular node cell to bundle of His cell communication
Parent terms: is a cell communication involved in cardiac conduction
Child terms with annotated genes: AV node cell to bundle of His cell signaling (4); AV node cell to bundle of His cell communication by electrical coupling (2)
